Gene set: Tooth
Species: Homo sapiens
Database: Enrichr library PhenGenI Association 2021
Set type: genes mapped to variants associated with a trait
Resource: https://www.ncbi.nlm.nih.gov/gap/phegeni

Genes (27):
- ANO5 (anoctamin 5)
- ASH1L (ASH1 like histone lysine methyltransferase)
- C1QTNF7 (C1q and TNF related 7)
- CCR12P (C-C motif chemokine receptor 12, pseudogene)
- CLEC19A (C-type lectin domain containing 19A)
- CPEB2 (cytoplasmic polyadenylation element binding protein 2)
- GGTA2P (glycoprotein alpha-galactosyltransferase 2, pseudogene)
- HPVC1
- HSPE1P20 (heat shock protein family E (Hsp10) member 1 pseudogene 20)
- IFI16 (interferon gamma inducible protein 16)
- IRX1 (iroquois homeobox 1)
- LINC00693 (long independently transcribed non-coding RNA 693)
- LINC01020 (long independently transcribed non-coding RNA 1020)
- LINC01446 (long independently transcribed non-coding RNA 1446)
- LINC02393 (long independently transcribed non-coding RNA 2393)
- MESTP4 (mesoderm specific transcript pseudogene 4)
- MIR1302-7 (microRNA 1302-7)
- MIR4472-1 (microRNA 4472-1)
- OSBPL9P4 (oxysterol binding protein like 9 pseudogene 4)
- PKP2 (plakophilin 2)
- RNA5SP337 (RNA, 5S ribosomal pseudogene 337)
- RPL21P61 (ribosomal protein L21 pseudogene 61)
- SNRPN (small nuclear ribonucleoprotein polypeptide N)
- TM9SF2 (transmembrane 9 superfamily member 2)
- TMC5 (transmembrane channel like 5)
- TRQ-CTG1-3 (tRNA-Gln (anticodon CTG) 1-3)
- TSNAX-DISC1 (TSNAX-DISC1 readthrough (NMD candidate))
